Disease: amelogenesis imperfecta hypomaturation type 2A3
Species: Xenopus tropicalis
Database: Alliance of Genome Resources disease annotations
Description: An amelogenesis imperfecta caused by homozygous mutation in the WDR72 gene.
Identifier: DOID:0110061
Synonyms: AI2A3; amelogenesis imperfecta hypomaturation type IIA3; amelogenesis imperfecta type IIA3; WDR72-RELATED DISORDER
Parent terms: is a autosomal recessive disease; is a Amelogenesis Imperfecta Hypomaturation Type
Evidence codes: IEA electronic annotation

Associated genes (1):
- wdr72 (WD repeat domain 72): implicated via orthology, IEA based on WDR72 (Hsa), Wdr72 (Mmu)
